microRNA set: interleukin-1 alpha production (GO:0032610)
Species: Mus musculus
Database: miEAA, GO Annotations indirect mature

microRNAs (6):
mmu-miR-1896, mmu-miR-1195, mmu-miR-3089-5p, mmu-miR-5135, mmu-miR-216b-5p, mmu-miR-1199-5p
